Organism: Pseudomonas aeruginosa PAO1
Source: Gene Ontology annotations
Aspect: biological process
Evidence codes: IEA electronic annotation

Genes annotated directly (1):
- prs (ribose-phosphate pyrophosphokinase): involved in, IEA

Further genes annotated to more specific terms (35):
adk, amn, apt, carA, carB, guaA, guaB, PA1345, PA1944, PA3516, PA3517, PA4645, PA5298, purA, purB, purC, purD, purE, purF, purH, purK, purL, purM, purN, purT,
purU1, purU2, pvdF, pyrB, pyrC, pyrD, pyrE, pyrF, ribF, upp

GO term: ribonucleoside monophosphate biosynthetic process
The chemical reactions and pathways resulting in the formation of a ribonucleoside monophosphate, a compound consisting of a nucleobase linked to a ribose sugar esterified with phosphate on the sugar.
Identifier: GO:0009156
Synonyms: ribonucleoside monophosphate anabolism; ribonucleoside monophosphate biosynthesis; ribonucleoside monophosphate formation; ribonucleoside monophosphate synthesis
Parent terms: is a nucleoside monophosphate biosynthetic process
Child terms with annotated genes: purine ribonucleoside monophosphate biosynthetic process (26); pyrimidine ribonucleoside monophosphate biosynthetic process (8); FMN biosynthetic process (1)
